Organism: Homo sapiens
Source: miEAA, NPInter mature

microRNAs (9):
hsa-miR-1184 hsa-miR-15a-3p hsa-miR-1976 hsa-miR-3157-5p hsa-miR-3166 hsa-miR-4324 hsa-miR-548d-3p hsa-miR-603 hsa-miR-619-3p

microRNA set: PCNXL2
